positive regulation of microvillus assembly
Gallus gallus, Gene Ontology annotations

Any process that activates or increases the frequency, rate or extent of microvillus assembly.

Identifier: GO:1903698
Synonyms: up regulation of microvillus assembly; up-regulation of microvillus assembly; upregulation of microvillus assembly
Parent terms: is a regulation of microvillus assembly; is a positive regulation of plasma membrane bounded cell projection assembly
Regulates: positively regulates microvillus assembly
Aspect: biological process
Evidence codes: IEA electronic annotation

Genes annotated directly: involved in, IEA (5):
- RAP2A (RAP2A, member of RAS oncogene family)
- RAPGEF2 (Rap guanine nucleotide exchange factor 2)
- RAPGEF6 (Rap guanine nucleotide exchange factor 6)
- STK26 (serine/threonine protein kinase 26)
- TNIK (TRAF2 and NCK interacting kinase)
